CLRN3 (Homo sapiens): relations recorded in curated interaction databases

CLRN3 interacts with CCDC43 (BioGRID) [PMID 33961781]; HCCS (BioGRID) [PMID 33961781]; HTT (IntAct) [PMID 32814053]; NME2P1 (IntAct/BioGRID) [PMID 26186194, 28514442, 33961781]; TXNDC9 (BioGRID) [PMID 33961781]; ZDHHC17 (IntAct/BioGRID) [PMID 24705354].